syndromic X-linked intellectual disability Hedera type
Xenopus tropicalis, Alliance of Genome Resources disease annotations

A syndromic X-linked intellectual disability characterized by mild to moderate mental retardation and epilepsy that has material basis in mutation in the ATP6AP2 gene on chromosome Xp11.

Identifier: DOID:0060806
Synonyms: MRXE; MRXSH; syndromic X-linked intellectual developmental disorder, Hedera type; syndromic X-linked mental retardation, Hedera type; X-linked mental retardation with epilepsy
Parent terms: is a syndromic X-linked intellectual disability; is a epilepsy
Evidence codes: IEA electronic annotation

Associated genes (2):
- arx (aristaless related homeobox): implicated via orthology, IEA based on ARX (Hsa)
- atp6ap2 (ATPase, H+ transporting, lysosomal accessory protein 2): implicated via orthology, IEA based on ATP6AP2 (Hsa)
